# Charlevoix-Saguenay spastic ataxia

Organism: Mus musculus
Source: Alliance of Genome Resources disease annotations
Evidence codes: IEA electronic annotation; TAS traceable author statement

An autosomal recessive cerebellar ataxia that is characterized by early onset of cerebellar ataxia, pyramidal tract signs and peripheral neuropathy, has material basis in homozygous or compound heterozygous mutation in the gene encoding the sacsin protein on chromosome 13q12.

Associated genes (2):
- Ankfy1 (ankyrin repeat and FYVE domain containing 1): implicated, TAS (Ankfy1<Gt(RRE069)Byg>) PMID:28588446
- Sacs (sacsin): implicated, TAS (Sacs<tm2Bebr>) PMID:25260547; TAS (Sacs<tm1(NCOM)Mfgc>) PMID:22307627 | implicated via orthology, IEA based on SACS (Hsa), sacs (Dre)

Identifier: DOID:0050946
Synonyms: ARSACS; autosomal recessive spastic ataxia of Charlevoix-Saguenay; SACS; SACS-RELATED CONDITION; spastic ataxia 6, autosomal recessive; spastic ataxia, Charlevoix-Saguenay type
Parent terms: is a autosomal recessive cerebellar ataxia; is a spastic ataxia
